Organism: Rattus norvegicus
Source: Rat Genome Database, Mammalian Phenotype annotations

Genes whose perturbation gives this phenotype (1):
- Lrrk2 (leucine-rich repeat kinase 2): PMID:23799078

Phenotype: decreased circulating prolactin level
less than expected blood concentration of the hormone that stimulates milk secretion
Identifier: MP:0005121
Synonyms: decreased circulating mammotropin level; hypoprolactinaemia; hypoprolactinemia; reduced circulating prolactin level
Parent terms: is a decreased circulating gonadotropin level; is a decreased circulating pituitary hormone level; is a decreased prolactin level
